Organism: Caenorhabditis elegans
Source: WormBase anatomy annotations

Genes expressed here (1):
- dbl-1 (Protein dbl-1): WBPaper00003401

Structure: SPso1R
Cell of socket of male copulatory spicule, post-embryonic cell of pedigree B_gamma.pr.
Identifier: WBbt:0004957
Synonyms: B_gamma.pr
Parent terms: is a post-embryonic cell; is a SPsoR
